NAC083 (AT5G13180) (part 3 of 4)
Arabidopsis thaliana, AGRIS AtRegNet

DAP-seq targets, PMID 27203113, continued:
AT4G12950, AT4G13040, AT4G13070, AT4G13110, AT4G13180, AT4G13210, AT4G13265, AT4G13490, AT4G13505, AT4G13590, AT4G13600, AT4G13615, AT4G13620, AT4G13630, AT4G13680, AT4G13710, AT4G13790, AT4G13840, AT4G13860, AT4G13968, AT4G13996, AT4G14060, AT4G14103, AT4G14190, AT4G14226,
AT4G14240, AT4G14250, AT4G14280, AT4G14301, AT4G14345, AT4G14358, AT4G14368, AT4G14480, AT4G14500, AT4G14530, AT4G14610, AT4G14615, AT4G14650, AT4G14730, AT4G14740, AT4G14743, AT4G14780, AT4G14815, AT4G14970, AT4G14990, AT4G15040, AT4G15150, AT4G15430, AT4G15545, AT4G15610,
AT4G15630, AT4G15650, AT4G15700, AT4G15710, AT4G15740, AT4G15765, AT4G15820, AT4G15860, AT4G15955, AT4G15970, AT4G15990, AT4G16000, AT4G16030, AT4G16045, AT4G16050, AT4G16146, AT4G16155, AT4G16180, AT4G16190, AT4G16200, AT4G16230, AT4G16450, AT4G16460, AT4G16500, AT4G16563,
AT4G16610, AT4G16640, AT4G16670, AT4G16720, AT4G16745, AT4G16748, AT4G16790, AT4G16810, AT4G16830, AT4G16930, AT4G16935, AT4G17080, AT4G17140, AT4G17150, AT4G17210, AT4G17260, AT4G17270, AT4G17440, AT4G17470, AT4G17565, AT4G17585, AT4G17612, AT4G17650, AT4G17660, AT4G17670,
AT4G17700, AT4G17713, AT4G17780, AT4G17790, AT4G17800, AT4G17830, AT4G17850, AT4G17908, AT4G17940, AT4G17960, AT4G17990, AT4G18090, AT4G18180, AT4G18250, AT4G18255, AT4G18282, AT4G18340, AT4G18380, AT4G18425, AT4G18450, AT4G18540, AT4G18580, AT4G18630, AT4G18650, AT4G18820,
AT4G18860, AT4G18870, AT4G18900, AT4G18920, AT4G18930, AT4G18950, AT4G19045, AT4G19050, AT4G19110, AT4G19112, AT4G19140, AT4G19150, AT4G19180, AT4G19220, AT4G19360, AT4G19370, AT4G19420, AT4G19430, AT4G19440, AT4G19450, AT4G19460, AT4G19520, AT4G19570, AT4G19580, AT4G19633,
AT4G19645, AT4G19720, AT4G19730, AT4G19740, AT4G19760, AT4G19770, AT4G19800, AT4G19820, AT4G19890, AT4G19902, AT4G19970, AT4G19980, AT4G19985, AT4G20000, AT4G20040, AT4G20080, AT4G20095, AT4G20115, AT4G20160, AT4G20190, AT4G20250, AT4G20290, AT4G20330, AT4G20430, AT4G20450,
AT4G20480, AT4G20700, AT4G20800, AT4G20820, AT4G20840, AT4G20860, AT4G21170, AT4G21216, AT4G21250, AT4G21260, AT4G21300, AT4G21366, AT4G21437, AT4G21445, AT4G21630, AT4G21640, AT4G21650, AT4G21770, AT4G21780, AT4G21890, AT4G21910, AT4G21920, AT4G21926, AT4G21970, AT4G22000,
AT4G22030, AT4G22066, AT4G22090, AT4G22120, AT4G22160, AT4G22190, AT4G22217, AT4G22240, AT4G22250, AT4G22265, AT4G22285, AT4G22305, AT4G22370, AT4G22470, AT4G22490, AT4G22545, AT4G22592, AT4G22610, AT4G22640, AT4G22730, AT4G22750, AT4G22754, AT4G22770, AT4G22785, AT4G22800,
AT4G22820, AT4G22900, AT4G22940, AT4G22960, AT4G23030, AT4G23080, AT4G23103, AT4G23364, AT4G23500, AT4G23510, AT4G23530, AT4G23540, AT4G23580, AT4G23720, AT4G23740, AT4G23900, AT4G23970, AT4G24015, AT4G24070, AT4G24130, AT4G24140, AT4G24160, AT4G24170, AT4G24275, AT4G24290,
AT4G24320, AT4G24350, AT4G24370, AT4G24440, AT4G24480, AT4G24780, AT4G24910, AT4G24973, AT4G25020, AT4G25070, AT4G25090, AT4G25170, AT4G25235, AT4G25370, AT4G25435, AT4G25620, AT4G25670, AT4G25672, AT4G25680, AT4G25690, AT4G25740, AT4G25800, AT4G25845, AT4G25900, AT4G25920,
AT4G25930, AT4G25940, AT4G26055, AT4G26060, AT4G26095, AT4G26120, AT4G26130, AT4G26255, AT4G26375, AT4G26390, AT4G26470, AT4G26540, AT4G26550, AT4G26580, AT4G26770, AT4G26830, AT4G26880, AT4G26920, AT4G27020, AT4G27052, AT4G27190, AT4G27290, AT4G27300, AT4G27390, AT4G27435,
AT4G27570, AT4G27640, AT4G27660, AT4G27700, AT4G27720, AT4G27840, AT4G27875, AT4G27900, AT4G28025, AT4G28088, AT4G28100, AT4G28330, AT4G28370, AT4G28380, AT4G28430, AT4G28450, AT4G28460, AT4G28480, AT4G28570, AT4G28690, AT4G28740, AT4G28780, AT4G28790, AT4G28840, AT4G28890,
AT4G29000, AT4G29030, AT4G29050, AT4G29100, AT4G29103, AT4G29110, AT4G29120, AT4G29240, AT4G29310, AT4G29450, AT4G29560, AT4G29580, AT4G29610, AT4G29620, AT4G29630, AT4G29650, AT4G29690, AT4G29700, AT4G29710, AT4G29905, AT4G29950, AT4G29960, AT4G29970, AT4G29990, AT4G30020,
AT4G30030, AT4G30050, AT4G30150, AT4G30180, AT4G30230, AT4G30240, AT4G30250, AT4G30260, AT4G30350, AT4G30400, AT4G30460, AT4G30490, AT4G30662, AT4G30670, AT4G30770, AT4G30790, AT4G30872, AT4G30910, AT4G30990, AT4G31020, AT4G31030, AT4G31080, AT4G31140, AT4G31180, AT4G31240,
AT4G31250, AT4G31320, AT4G31330, AT4G31440, AT4G31470, AT4G31510, AT4G31520, AT4G31620, AT4G31630, AT4G31660, AT4G31680, AT4G31810, AT4G31880, AT4G31890, AT4G31960, AT4G32020, AT4G32080, AT4G32230, AT4G32240, AT4G32330, AT4G32340, AT4G32360, AT4G32440, AT4G32480, AT4G32510,
AT4G32560, AT4G32670, AT4G32680, AT4G32760, AT4G32785, AT4G32820, AT4G32870, AT4G32915, AT4G32930, AT4G32950, AT4G32960, AT4G33060, AT4G33070, AT4G33080, AT4G33150, AT4G33230, AT4G33467, AT4G33550, AT4G33590, AT4G33620, AT4G33710, AT4G33800, AT4G33810, AT4G33830, AT4G33840,
AT4G33850, AT4G33860, AT4G33890, AT4G33960, AT4G33980, AT4G33985, AT4G34103, AT4G34170, AT4G34215, AT4G34220, AT4G34320, AT4G34330, AT4G34360, AT4G34380, AT4G34450, AT4G34480, AT4G34555, AT4G34560, AT4G34588, AT4G34600, AT4G34670, AT4G34730, AT4G34770, AT4G34930, AT4G34950,
AT4G35025, AT4G35030, AT4G35070, AT4G35160, AT4G35240, AT4G35270, AT4G35295, AT4G35320, AT4G35360, AT4G35380, AT4G35500, AT4G35589, AT4G35655, AT4G35660, AT4G35670, AT4G35680, AT4G35810, AT4G35820, AT4G35837, AT4G35850, AT4G35985, AT4G36010, AT4G36052, AT4G36120, AT4G36170,
AT4G36230, AT4G36268, AT4G36390, AT4G36420, AT4G36430, AT4G36460, AT4G36500, AT4G36515, AT4G36520, AT4G36610, AT4G36680, AT4G36700, AT4G36770, AT4G36790, AT4G36840, AT4G36850, AT4G36860, AT4G36945, AT4G36970, AT4G36988, AT4G37022, AT4G37170, AT4G37180, AT4G37190, AT4G37295,
AT4G37380, AT4G37420, AT4G37510, AT4G37530, AT4G37553, AT4G37690, AT4G37705, AT4G37710, AT4G37810, AT4G37820, AT4G37850, AT4G37860, AT4G37880, AT4G38060, AT4G38070, AT4G38250, AT4G38370, AT4G38552, AT4G38690, AT4G38760, AT4G38825, AT4G38860, AT4G38870, AT4G38900, AT4G38940,
AT4G38950, AT4G39020, AT4G39050, AT4G39110, AT4G39140, AT4G39280, AT4G39290, AT4G39420, AT4G39530, AT4G39560, AT4G39615, AT4G39670, AT4G39780, AT4G39795, AT4G39840, AT4G39955, AT4G39970, AT4G40045, AT4G40065, AT4G40070, AT4G40080, AT5G01030, AT5G01070, AT5G01090, AT5G01110,
AT5G01140, AT5G01150, AT5G01170, AT5G01215, AT5G01250, AT5G01300, AT5G01320, AT5G01380, AT5G01440, AT5G01445, AT5G01480, AT5G01660, AT5G01710, AT5G01712, AT5G01734, AT5G01740, AT5G01780, AT5G01800, AT5G01860, AT5G01890, AT5G02000, AT5G02060, AT5G02090, AT5G02170, AT5G02180,
AT5G02210, AT5G02220, AT5G02230, AT5G02280, AT5G02385, AT5G02420, AT5G02450, AT5G02460, AT5G02540, AT5G02570, AT5G02590, AT5G02640, AT5G02690, AT5G02940, AT5G02950, AT5G02970, AT5G03000, AT5G03020, AT5G03140, AT5G03180, AT5G03310, AT5G03330, AT5G03350, AT5G03377, AT5G03430,
AT5G03435, AT5G03480, AT5G03495, AT5G03510, AT5G03550, AT5G03580, AT5G03610, AT5G03620, AT5G03668, AT5G03750, AT5G03795, AT5G03858, AT5G03870, AT5G03880, AT5G03920, AT5G04000, AT5G04080, AT5G04250, AT5G04267, AT5G04310, AT5G04347, AT5G04386, AT5G04390, AT5G04460, AT5G04670,
AT5G04680, AT5G04690, AT5G04700, AT5G04730, AT5G04760, AT5G04780, AT5G04810, AT5G04830, AT5G04970, AT5G04980, AT5G05025, AT5G05050, AT5G05070, AT5G05140, AT5G05180, AT5G05250, AT5G05280, AT5G05282, AT5G05320, AT5G05330, AT5G05570, AT5G05657, AT5G05720, AT5G05795, AT5G05880,
AT5G05890, AT5G05910, AT5G06010, AT5G06110, AT5G06125, AT5G06130, AT5G06270, AT5G06278, AT5G06330, AT5G06470, AT5G06520, AT5G06610, AT5G06660, AT5G06730, AT5G07030, AT5G07090, AT5G07140, AT5G07170, AT5G07490, AT5G07600, AT5G07620, AT5G07640, AT5G07790, AT5G07800, AT5G07820,
AT5G07850, AT5G07910, AT5G07980, AT5G08250, AT5G08270, AT5G08480, AT5G08600, AT5G08695, AT5G09340, AT5G09380, AT5G09430, AT5G09560, AT5G09570, AT5G09770, AT5G09795, AT5G09800, AT5G09840, AT5G09850, AT5G10010, AT5G10110, AT5G10130, AT5G10210, AT5G10310, AT5G10320, AT5G10340,
AT5G10504, AT5G10540, AT5G10570, AT5G10590, AT5G10620, AT5G10650, AT5G10660, AT5G11070, AT5G11140, AT5G11242, AT5G11290, AT5G11310, AT5G11410, AT5G11470, AT5G11500, AT5G11560, AT5G11620, AT5G11660, AT5G11730, AT5G11820, AT5G11830, AT5G11840, AT5G11930, AT5G11960, AT5G11990,
AT5G12010, AT5G12050, AT5G12060, AT5G12090, AT5G12110, AT5G12260, AT5G12270, AT5G12300, AT5G12890, AT5G12900, AT5G13030, AT5G13100, AT5G13130, AT5G13140, AT5G13181, AT5G13240, AT5G13250, AT5G13350, AT5G13370, AT5G13380, AT5G13610, AT5G13620, AT5G13720, AT5G13760, AT5G13810,
AT5G13880, AT5G13940, AT5G13970, AT5G14011, AT5G14210, AT5G14230, AT5G14260, AT5G14330, AT5G14370, AT5G14440, AT5G14520, AT5G14602, AT5G14610, AT5G14690, AT5G14700, AT5G14730, AT5G14790, AT5G14840, AT5G14850, AT5G14860, AT5G14890, AT5G14940, AT5G14980, AT5G14990, AT5G15070,
AT5G15110, AT5G15120, AT5G15190, AT5G15220, AT5G15265, AT5G15300, AT5G15320, AT5G15550, AT5G15570, AT5G15690, AT5G15700, AT5G15750, AT5G15790, AT5G15990, AT5G16090, AT5G16100, AT5G16120, AT5G16235, AT5G16240, AT5G16280, AT5G16286, AT5G16350, AT5G16360, AT5G16410, AT5G16453,
AT5G16470, AT5G16500, AT5G16520, AT5G16550, AT5G16590, AT5G16640, AT5G16720, AT5G16730, AT5G16740, AT5G16920, AT5G17080, AT5G17090, AT5G17120, AT5G17233, AT5G17250, AT5G17350, AT5G17360, AT5G17370, AT5G17380, AT5G17540, AT5G17580, AT5G17590, AT5G17600, AT5G17700, AT5G17720,
AT5G17730, AT5G17740, AT5G17760, AT5G17830, AT5G17847, AT5G17900, AT5G17980, AT5G18005, AT5G18030, AT5G18090, AT5G18130, AT5G18220, AT5G18310, AT5G18340, AT5G18390, AT5G18407, AT5G18420, AT5G18450, AT5G18460, AT5G18490, AT5G18550, AT5G18600, AT5G18610, AT5G18640, AT5G18661,
AT5G18755, AT5G18780, AT5G18850, AT5G18910, AT5G18940, AT5G18970, AT5G19030, AT5G19050, AT5G19090, AT5G19095, AT5G19100, AT5G19151, AT5G19165, AT5G19170, AT5G19172, AT5G19250, AT5G19270, AT5G19485, AT5G19540, AT5G19580, AT5G19630, AT5G19640, AT5G19700, AT5G19740, AT5G19760,
AT5G19850, AT5G19860, AT5G19870, AT5G19890, AT5G19970, AT5G20030, AT5G20060, AT5G20110, AT5G20181, AT5G20220, AT5G20260, AT5G20310, AT5G20640, AT5G20700, AT5G20760, AT5G20810, AT5G20820, AT5G20940, AT5G20950, AT5G21020, AT5G21080, AT5G21105, AT5G21110, AT5G21280, AT5G21900,
AT5G21940, AT5G21950, AT5G21960, AT5G22040, AT5G22100, AT5G22160, AT5G22180, AT5G22210, AT5G22270, AT5G22310, AT5G22460, AT5G22470, AT5G22540, AT5G22550, AT5G22555, AT5G22660, AT5G22670, AT5G22730, AT5G22760, AT5G22791, AT5G22810, AT5G22850, AT5G23027, AT5G23100, AT5G23170,
AT5G23180, AT5G23235, AT5G23280, AT5G23340, AT5G23360, AT5G23390, AT5G23413, AT5G23460, AT5G23510, AT5G23520, AT5G23535, AT5G23710, AT5G23750, AT5G23890, AT5G23920, AT5G23950, AT5G23970, AT5G24010, AT5G24040, AT5G24070, AT5G24080, AT5G24100, AT5G24180, AT5G24210, AT5G24350,
AT5G24370, AT5G24390, AT5G24430, AT5G24450, AT5G24480, AT5G24570, AT5G24580, AT5G24740, AT5G24790, AT5G24810, AT5G24870, AT5G24879, AT5G24890, AT5G24915, AT5G24940, AT5G25040, AT5G25050, AT5G25102, AT5G25270, AT5G25280, AT5G25305, AT5G25320, AT5G25340, AT5G25360, AT5G25400,
AT5G25420, AT5G25422, AT5G25430, AT5G25440, AT5G25470, AT5G25475, AT5G25510, AT5G25550, AT5G25560, AT5G25840, AT5G25850, AT5G25930, AT5G26010, AT5G26050, AT5G26070, AT5G26080, AT5G26100, AT5G26114, AT5G26130, AT5G26150, AT5G26160, AT5G26250, AT5G26262, AT5G26300, AT5G26345,
AT5G26600, AT5G26640, AT5G26717, AT5G26731, AT5G26810, AT5G27037, AT5G27140, AT5G27220, AT5G27230, AT5G27300, AT5G27310, AT5G27370, AT5G27460, AT5G27480, AT5G27510, AT5G27870, AT5G27889, AT5G27900, AT5G27920, AT5G27930, AT5G27945, AT5G27970, AT5G27990, AT5G28050, AT5G28190,
AT5G28210, AT5G28220, AT5G28237, AT5G28240, AT5G28280, AT5G28285, AT5G28295, AT5G28300, AT5G28310, AT5G28410, AT5G28463, AT5G28470, AT5G28545, AT5G28600, AT5G28605, AT5G28620, AT5G28622, AT5G28635, AT5G28637, AT5G28672, AT5G28690, AT5G28776, AT5G28781, AT5G28823, AT5G28885,
AT5G28937, AT5G28996, AT5G29015, AT5G29560, AT5G30269, AT5G31122, AT5G31412, AT5G31804, AT5G32072, AT5G32112, AT5G32460, AT5G32597, AT5G32630, AT5G32850, AT5G33050, AT5G33285, AT5G33350, AT5G33355, AT5G33370, AT5G33380, AT5G33406, AT5G33421, AT5G33441, AT5G34644, AT5G34790,
AT5G34835, AT5G34846, AT5G34945, AT5G35076, AT5G35110, AT5G35111, AT5G35160, AT5G35170, AT5G35200, AT5G35230, AT5G35353, AT5G35370, AT5G35460, AT5G35575, AT5G35605, AT5G35608, AT5G35610, AT5G35640, AT5G35660, AT5G35690, AT5G35732, AT5G35735, AT5G35736, AT5G35753, AT5G35830,
AT5G35860, AT5G35926, AT5G35932, AT5G35950, AT5G35960, AT5G36002, AT5G36100, AT5G36125, AT5G36160, AT5G36210, AT5G36230, AT5G36270, AT5G36937, AT5G36960, AT5G37000, AT5G37140, AT5G37160, AT5G37170, AT5G37175, AT5G37220, AT5G37230, AT5G37310, AT5G37320, AT5G37430, AT5G37445,
AT5G37450, AT5G37470, AT5G37475, AT5G37490, AT5G37540, AT5G37550, AT5G37650, AT5G37670, AT5G37690, AT5G37710, AT5G37730, AT5G37732, AT5G37900, AT5G37930, AT5G37950, AT5G37970, AT5G38000, AT5G38020, AT5G38030, AT5G38100, AT5G38130, AT5G38210, AT5G38230, AT5G38240, AT5G38250,
AT5G38270, AT5G38310, AT5G38314, AT5G38340, AT5G38344, AT5G38386, AT5G38393, AT5G38396, AT5G38400, AT5G38490, AT5G38540, AT5G38600, AT5G38610, AT5G38620, AT5G38700, AT5G38705, AT5G38710, AT5G38730, AT5G38790, AT5G38810, AT5G38850, AT5G38870, AT5G38940, AT5G38960, AT5G39000,
AT5G39030, AT5G39110, AT5G39330, AT5G39450, AT5G39460, AT5G39470, AT5G39480, AT5G39520, AT5G39532, AT5G39590, AT5G39785, AT5G39861, AT5G39863, AT5G39870, AT5G39990, AT5G40040, AT5G40180, AT5G40382, AT5G40450, AT5G40460, AT5G40590, AT5G40605, AT5G40680, AT5G40690, AT5G40720,
AT5G40810, AT5G40830, AT5G40880, AT5G40900, AT5G40910, AT5G40920, AT5G41060, AT5G41110, AT5G41140, AT5G41170, AT5G41250, AT5G41300, AT5G41310, AT5G41390, AT5G41401, AT5G41420, AT5G41491, AT5G41530, AT5G41540, AT5G41550, AT5G41590, AT5G41614, AT5G41710, AT5G41740, AT5G41765,
AT5G41780, AT5G41800, AT5G41840, AT5G42010, AT5G42050, AT5G42053, AT5G42070, AT5G42120, AT5G42203, AT5G42210, AT5G42323, AT5G42410, AT5G42490, AT5G42505, AT5G42510, AT5G42591, AT5G42620, AT5G42635, AT5G42655, AT5G42680, AT5G42760, AT5G42850, AT5G42860, AT5G42930, AT5G42940,
AT5G43065, AT5G43120, AT5G43150, AT5G43175, AT5G43390, AT5G43400, AT5G43420, AT5G43455, AT5G43520, AT5G43535, AT5G43560, AT5G43590, AT5G43745, AT5G43790, AT5G43820, AT5G43830, AT5G43870, AT5G44000, AT5G44050, AT5G44060, AT5G44150, AT5G44260, AT5G44290, AT5G44310, AT5G44345,
AT5G44360, AT5G44375, AT5G44380, AT5G44390, AT5G44416, AT5G44417, AT5G44418, AT5G44540, AT5G44550, AT5G44562, AT5G44630, AT5G44660, AT5G44680, AT5G44690, AT5G44760, AT5G44820, AT5G44894, AT5G44960, AT5G44990, AT5G45085, AT5G45113, AT5G45120, AT5G45190, AT5G45200, AT5G45240,
AT5G45275, AT5G45276, AT5G45350, AT5G45530, AT5G45630, AT5G45720, AT5G45840, AT5G45850, AT5G45950, AT5G45990, AT5G46000, AT5G46010, AT5G46020, AT5G46040, AT5G46060, AT5G46090, AT5G46105, AT5G46200, AT5G46260, AT5G46270, AT5G46300, AT5G46310, AT5G46420, AT5G46440, AT5G46460,
AT5G46490, AT5G46500, AT5G46510, AT5G46530, AT5G46600, AT5G46640, AT5G46680, AT5G46710, AT5G46877, AT5G46900, AT5G46970, AT5G47050, AT5G47060, AT5G47150, AT5G47229, AT5G47306, AT5G47360, AT5G47430, AT5G47435, AT5G47440, AT5G47530, AT5G47590, AT5G47700, AT5G47740, AT5G47818,
AT5G47920, AT5G47950, AT5G48060, AT5G48110, AT5G48130, AT5G48205, AT5G48310, AT5G48480, AT5G48510, AT5G48570, AT5G48605, AT5G48640, AT5G48680, AT5G48690, AT5G48710, AT5G48730, AT5G48740, AT5G48790, AT5G48800, AT5G48900, AT5G48940, AT5G49015, AT5G49040, AT5G49100, AT5G49120,
AT5G49170, AT5G49280, AT5G49301, AT5G49334, AT5G49350, AT5G49370, AT5G49390, AT5G49420, AT5G49448, AT5G49470, AT5G49525, AT5G49580, AT5G49600, AT5G49610, AT5G49640, AT5G49665, AT5G49680, AT5G49690, AT5G49743, AT5G49760, AT5G49770, AT5G49780, AT5G49790, AT5G49850, AT5G49920,
AT5G49990, AT5G50070, AT5G50100, AT5G50120, AT5G50130, AT5G50150, AT5G50175, AT5G50190, AT5G50230, AT5G50290, AT5G50360, AT5G50423, AT5G50450, AT5G50500, AT5G50760, AT5G50890, AT5G51110, AT5G51260, AT5G51320, AT5G51420, AT5G51440, AT5G51470, AT5G51490, AT5G51500, AT5G51670,
AT5G51795, AT5G51800, AT5G51830, AT5G51920, AT5G51930, AT5G52050, AT5G52055, AT5G52270, AT5G52272, AT5G52355, AT5G52390, AT5G52410, AT5G52415, AT5G52420, AT5G52450, AT5G52480, AT5G52490, AT5G52500, AT5G52680, AT5G52690, AT5G52710, AT5G52760, AT5G52780, AT5G52790, AT5G52882,
AT5G52890, AT5G52901, AT5G52980, AT5G53010, AT5G53048, AT5G53100, AT5G53110, AT5G53205, AT5G53260, AT5G53360, AT5G53380, AT5G53420, AT5G53440, AT5G53451, AT5G53490, AT5G53500, AT5G53540, AT5G53570, AT5G53588, AT5G53590, AT5G53592, AT5G53600, AT5G53620, AT5G53635, AT5G53650,
AT5G53680, AT5G53700, AT5G53770, AT5G53780, AT5G53790, AT5G53815, AT5G53895, AT5G53920, AT5G53960, AT5G53990, AT5G54010, AT5G54020, AT5G54040, AT5G54130, AT5G54145, AT5G54148, AT5G54200, AT5G54206, AT5G54210, AT5G54240, AT5G54300, AT5G54375, AT5G54400, AT5G54420, AT5G54530,
AT5G54540, AT5G54585, AT5G54630, AT5G54700, AT5G54820, AT5G54860, AT5G54865, AT5G54930, AT5G54940, AT5G54990, AT5G55040, AT5G55056, AT5G55100, AT5G55110, AT5G55150, AT5G55180, AT5G55220, AT5G55350, AT5G55410, AT5G55420, AT5G55450, AT5G55520, AT5G55600, AT5G55640, AT5G55660,
AT5G55780, AT5G55893, AT5G55950, AT5G56060, AT5G56061, AT5G56160, AT5G56200, AT5G56310, AT5G56369, AT5G56370, AT5G56390, AT5G56452, AT5G56460, AT5G56520, AT5G56530, AT5G56690, AT5G56790, AT5G56850, AT5G56880, AT5G56975, AT5G56980, AT5G57035, AT5G57040, AT5G57060, AT5G57070,
AT5G57080, AT5G57100, AT5G57170, AT5G57270, AT5G57345, AT5G57391, AT5G57480, AT5G57510, AT5G57570, AT5G57580, AT5G57610, AT5G57670, AT5G57700, AT5G57720, AT5G57730, AT5G57760, AT5G57770, AT5G57785, AT5G57790, AT5G57820, AT5G57887, AT5G57960, AT5G58000, AT5G58100, AT5G58120,
AT5G58412, AT5G58530, AT5G58575, AT5G58595, AT5G58640, AT5G58660, AT5G58750, AT5G58810, AT5G58820, AT5G58830, AT5G58840, AT5G58920, AT5G59050, AT5G59070, AT5G59100, AT5G59110, AT5G59130, AT5G59170, AT5G59190, AT5G59305, AT5G59350, AT5G59390, AT5G59395, AT5G59450, AT5G59540,
AT5G59600, AT5G59690, AT5G59700, AT5G59770, AT5G59960, AT5G59990, AT5G60010, AT5G60060, AT5G60070, AT5G60080, AT5G60090, AT5G60190, AT5G60250, AT5G60370, AT5G60520, AT5G60530, AT5G60580, AT5G60650, AT5G60670, AT5G60680, AT5G60700, AT5G60710, AT5G60720, AT5G60805, AT5G61090,
AT5G61100, AT5G61120, AT5G61180, AT5G61260, AT5G61290, AT5G61340, AT5G61350, AT5G61360, AT5G61370, AT5G61390, AT5G61510, AT5G61560, AT5G61570, AT5G61620, AT5G61710, AT5G61720, AT5G61750, AT5G61880, AT5G61890, AT5G61970, AT5G61997, AT5G62065, AT5G62150, AT5G62240, AT5G62280,
AT5G62300, AT5G62350, AT5G62370, AT5G62460, AT5G62510, AT5G62576, AT5G62580, AT5G62627, AT5G62720, AT5G62730, AT5G62750, AT5G62800, AT5G62820, AT5G62865, AT5G62890, AT5G62900, AT5G62970, AT5G63070, AT5G63087, AT5G63130, AT5G63170, AT5G63225, AT5G63240, AT5G63290, AT5G63370,
AT5G63410, AT5G63520, AT5G63630, AT5G63690, AT5G63710, AT5G63820, AT5G63930, AT5G63960, AT5G64110, AT5G64190, AT5G64220, AT5G64230, AT5G64250, AT5G64395, AT5G64401, AT5G64430, AT5G64450, AT5G64490, AT5G64640, AT5G64790, AT5G64855, AT5G64970, AT5G64980, AT5G65030, AT5G65040,
AT5G65120, AT5G65130, AT5G65166, AT5G65180, AT5G65207, AT5G65240, AT5G65300, AT5G65305, AT5G65500, AT5G65520, AT5G65840, AT5G65880, AT5G65920, AT5G65950, AT5G65980, AT5G65990, AT5G66050, AT5G66070, AT5G66080, AT5G66090, AT5G66220, AT5G66260, AT5G66270, AT5G66310, AT5G66370,
AT5G66430, AT5G66440, AT5G66607, AT5G66650, AT5G66670, AT5G66720, AT5G66790, AT5G66840, AT5G66900, AT5G66950, AT5G66960, AT5G67090, AT5G67140, AT5G67200, AT5G67350, AT5G67385, AT5G67411, AT5G67430, AT5G67460, AT5G67540, AT5G67550, AT5G67640, AT5MAT, AtATG18a, ATAUX2-11,
ATB' ALPHA, ATB' BETA, ATBCAT-5, ATBETAFRUCT4, ATBFRUCT1, ATBRXL2, ATCHR12, ATCHX1, ATCHX13, ATCOAE, ATCSLA09, ATCSLA15, ATDUF1, ATE2F2, ATG13, ATG18B, ATG6, ATG8B, ATG8E, ATG8G, ATG8H, ATHAL3B, ATHB13, ATHXK4, AtIPCS1,
ATL1F, ATL2, ATL43, ATL5, ATL63, ATL9, ATLIG4, ATM, ATMAP65-6, AtMT4a, AtMYB103, ATMYC1, ATN1, ATOZI1, ATPC1, ATPK7, ATPMEPCRD, ATPP2-B3, ATPXG2, ATR1, ATRX, ATS1, AtS40-3, ATSAC1B, AtSec20,
ATSRL1, ATSTE14B, ATSTE24, ATSYTF, ATTPPA, ATTPS6, ATUBC2-1, ATVPS33, ATXR2, ATXR6, AUD1, AUF1, AUF2, AUG2, AUG6, AUX1, AVA-P2, AVA-P4, AXS2, AZG2, B120, B70, B73, BAC2, BAG2,
BAK1, BAM1, BAM3, BAM4, BAM6, BAN, BAP1, BAP2, BARS1, BAS, BAT1, BAT5, BBX10, BBX12, BBX15, BBX16, BBX21, BBX28, BBX30, BBX31, BBX9, BCAT-1, BCAT-2, BCAT3, BCCP2,
BCS1, BDG1, BEE2, BEH1, BEH3, BEL1, BETA-OHASE 1, BETA-VPE, BG3, BGAL1, BGAL12, BGAL14, BGAL15, BGAL17, BGAL4, BGAL5, BGAL7, BGAL9, BGL2, BGLU1, BGLU10, BGLU11, BGLU15, BGLU16, BGLU17,
BGLU18, BGLU19, BGLU2, BGLU28, BGLU3, BGLU31, BGLU32, BGLU41, BGLU46, BGLU47, BGLU5, BGLU7, bHLH071, bHLH093, BHLH100, BHLH101, bHLH11, bHLH121, bHLH38, BIK1, BIM2, BIO1, BIP3, BIR6, BLH1,
BLH11, BLH2, BLH3, BLH4, BLH5, BLH8, BME3, BNQ2, BOA, BOB1, BOP1, BOP2, BOR1, BOR4, BOR5, BPC1, BPC7, BPEp, BPM1, BPS1, BPS3, BR6OX1, BR6OX2, BRC1, BRCA1,
BRCC36A, BRG1, BRG3, BRH1, BRL2, BRL3, BRX, BRXL1, BRXL4, BSK1, BSK11, BSK5, BSK6, BSL3, BST1, BT1, BT3, BT4, BUB3.2, BUD2, BXL1, BXL2, bZIP1, BZIP25, BZIP27,
bZIP43, BZIP49, bZIP68, bZIP70, bZIP75, BZO1, C/VIF1, C2, C4H, CA1, CA2, CAB1, CAB2, CAD1, CAD5, CAD9, CAF1, CAF1b, CALS5, CalS7, Cand1, Cand2, Cand8, CAO, CAP1
